Organism: Caenorhabditis elegans
Source: Alliance of Genome Resources curated wild-type expression

Genes expressed here (3):
- cho-1 (High-affinity choline transporter 1): (Nematoda Life Stage, in situ reporter) PMID:26705699
- nlp-14 (Neuropeptide-Like Protein): (Nematoda Life Stage, in situ reporter) PMID:23577128
- unc-17 (Vesicular acetylcholine transporter unc-17): (Nematoda Life Stage, in situ reporter) PMID:26705699

Structure: PVY
Neuron class of one male-specific interneuron.
Identifier: WBbt:0004062
Parent terms: is a interneuron; is a preanal ganglion neuron; is a male-specific anatomical entity
